Organism: Homo sapiens
Source: Harmonizome dataset GO Biological Process Annotations 2015
Set type: biological process

Genes (117):
ANK2, BCAP29, BCAP31, CHMP4A, CHMP4B, DDOST, GBF1, MACF1, PEX16, PPP1R15A, RPL10, RPL10A, RPL11, RPL12, RPL13, RPL13A, RPL14, RPL15, RPL18, RPL18A, RPL19, RPL21, RPL22, RPL23, RPL23A,
RPL24, RPL26, RPL26L1, RPL27, RPL27A, RPL28, RPL29, RPL3, RPL30, RPL31, RPL32, RPL34, RPL35, RPL35A, RPL36, RPL36A, RPL37, RPL37A, RPL38, RPL39, RPL3L, RPL4, RPL41, RPL5, RPL6,
RPL7, RPL7A, RPL8, RPL9, RPLP0, RPLP1, RPLP2, RPN1, RPN2, RPS10, RPS11, RPS12, RPS13, RPS14, RPS15, RPS15A, RPS16, RPS17, RPS18, RPS19, RPS2, RPS20, RPS21, RPS23, RPS24,
RPS25, RPS27, RPS27A, RPS28, RPS29, RPS3, RPS3A, RPS4X, RPS4Y1, RPS5, RPS6, RPS7, RPS8, RPS9, RPSA, SEC11A, SEC11C, SEC16B, SEC61A1, SEC61B, SEC61G, SEC62, SEC63, SPCS1, SPCS2,
SPCS3, SRP14, SRP19, SRP54, SRP68, SRP72, SRP9, SRPRA, SRPRB, SSR1, SSR2, SSR3, SSR4, TRAM1, UBA52, UBAC2, VAPA

Gene list: protein localization to endoplasmic reticulum
A process in which a protein is transported to, or maintained in, a location within the endoplasmic reticulum. (Gene Ontology, GO_0070972)
Link: http://amigo.geneontology.org/amigo/term/GO:0070972
